Disease: Hereditary neuroendocrine tumor of small intestine
Species: Homo sapiens
Database: Orphanet rare diseases and associated genes
Description: A rare inherited cancer-predisposing syndrome characterized by occurrence of multiple synchronous primary carcinoids of the small intestine. Clinical presentation is otherwise indistinguishable from sporadic carcinoids and includes abdominal pain, flushing, and diarrhea, often becoming manifest only after a long asymptomatic period. Most patients present with low grade tumors. Occurrence of pulmonary carcinoids has also been reported.
Identifier: ORPHA:456333
Parent terms: is a Inherited digestive cancer-predisposing syndrome

Associated genes (1):
- IPMK (inositol polyphosphate multikinase): disease-causing germline mutation(s), PMID:25865046
